hsa-miR-664
Homo sapiens, Harmonizome dataset TargetScan Predicted Nonconserved microRNA Targets

microRNA 664a. microRNAs (miRNAs) are short (20-24 nt) non-coding RNAs that are involved in post-transcriptional regulation of gene expression in multicellular organisms by affecting both the stability and translation of mRNAs. miRNAs are transcribed by RNA polymerase II as part of capped and polyadenylated primary transcripts (pri-miRNAs) that can be either protein-coding or non-coding. The primary transcript is cleaved by the Drosha ribonuclease III enzyme to produce an approximately 70-nt stem-loop precursor miRNA (pre-miRNA), which is further cleaved by the cytoplasmic Dicer ribonuclease to generate the mature miRNA and antisense miRNA star (miRNA*) products. The mature miRNA is incorporated into a RNA-induced silencing complex (RISC), which recognizes target mRNAs through imperfect base pairing with the miRNA and most commonly results in translational inhibition or destabilization of the target mRNA. The RefSeq represents the predicted microRNA stem-loop. [provided by RefSeq, Sep 2009] (NCBI Entrez Gene Database, 100302234)

Link: http://www.targetscan.org/cgi-bin/targetscan/vert_70/targetscan.cgi?mirg=hsa-miR-664
Set type: microRNA
Association: target gene-microRNA associations predicted using nonconserved miRNA seed sequences
Measurement: association by computational motif search

Genes (648):
FUT2 NEK7 PTPRC C15orf32 TMEM220 BKGD ZNF816 ELOVL5 SLC10A4 LYSET NIP7 MTDH MOB1B BCAR3 ZBED8 FRYL ZNF600 SEC61G CT47A6 CT47A5 CT47A8 CFDP1 TMPRSS4 RB1CC1 CT47A9
CT47A11 C5AR1 CT47A10 HAPSTR1 MTERF3 STK26 FMN2 PLP2 RANBP3L ALKBH1 CT47A7 NAT2 CT47A3 CT47A1 CT47A4 CT47A2 PRSS55 CD8A ADCY7 NUTM1 ABCB10 NLN HCK PRXL2C MSTN
RBAK HDAC8 ZSWIM2 RHOT1 RRH PCDHB11 TLR8 PTP4A2 LRRK2 ZNF626 AP1B1 SPATA9 PCTP PIK3R4 SUCLG2 SLC5A4 TMPRSS2 NPIPA1 EEF1AKMT3 ASCL3 ZFP30 GNG12 PRG4 C8orf34 ZNF354B
CTTNBP2 FRMPD4 SOSTDC1 LIF PIGP DCUN1D5 RAPGEF6 RTN1 IFNG CCL2 GNAQ HRG MRPL22 NEU1 A2ML1 GLRA3 PKN2 ZNF420 KIF3A MSMO1 PARD3 TAF1D DMTF1 NT5C1B-RDH14 PLXNA4
RAD51AP1 RLIG1 VMA22 ARMCX3 CADPS YTHDC2 TTC33 LARP1B E2F3 MGST1 ARFGAP3 GABRB2 CD163L1 RDH14 RNF212 MATR3 DDX60 MAP4K5 CT47B1 IL22 LRRC70 EFCAB13 IFRD1 SYCE1 TMEM255A
CFAP418 MAT1A FASTKD3 ZNF680 IGSF11 ADGRF3 CLXN MAGI3 CRIPTO SNRPB2 CFAP300 ZNF334 MAP3K7CL PTPRN2 FAM133A DNAJC1 DIRAS3 GOLT1B KCNV1 RFX6 RNF180 CNGA1 MAP2 NR2C1 TXNRD3
PLPPR1 HIF3A ENKUR GLDN SLC25A27 SLC25A24 ANKDD1A RASGRF1 PNPLA1 SULT1B1 SLC25A32 IQCN TRIM58 C4orf17 ZFYVE1 RAB27B ZNF506 CCDC179 LCTL ALG13 GLT6D1 USH2A PPP4R4 PEX11A KIF4B
COX7B MAP3K20 CPLX4 NCOR1 SPAG5 SEC62 STOML3 SLC10A7 UBA3 RELCH SCO1 SH2D1A ZNF605 APIP MDH1B CSTF3 CHCHD7 EEF1A1 FLT3 LMX1A ASB14 DENND4C ZNF20 GPR34 DELE1
NUDCD3 RDH11 MFSD6 HERC6 HSD17B12 CHMP4C PRR18 GLYATL3 SCN11A MMP13 AHCTF1 UTP23 SLC16A12 CCDC125 BCHE GOSR2 TEX15 LRRC8C DTNA HOXD1 C5orf47 DIPK2A SLC9B1 C6orf58 GPATCH4
SLC35D4 SLC38A2 DSN1 DNAJB9 SEC61A2 ZBTB1 DDX59 GDAP1 GHRHR F8 KLRC1 EPB41L5 RAB1A NUP98 VEPH1 APPBP2 THPO IRF6 SORBS2 LIG3 ZNF274 CYBB ACOT2 XPNPEP3 LRRC7
NUP43 IQGAP2 POU3F2 CARD6 SIVA1 STK32A DCPH1 PRDM8 SLC10A2 ZDHHC20 TRO PGLYRP4 GSR PCDH20 SORCS2 DGKE BCLAF3 GTF2IRD2 NFKB1 DDX18 ELMOD1 GPR84 RBM41 ITGA4 AS3MT
FNIP1 TXNL4A IPO7 KGD4 SLITRK4 TBC1D4 LDAH TMEM144 FCRLB ENO4 DNAJC24 CAV2 ZHX1-C8orf76 CPE ACOT1 GPHN GRIA4 BBS7 ZSCAN4 ASAP2 DNAI7 TRIOBP KLRC2 TEX261 ALDOB
CBR1 DBF4 PTGS2 THEM4 RBM12B ANO3 GTF2IRD2B SLPI NLRC3 FAM218A UVRAG SOHLH2 USP51 CDV3 RNF103-CHMP3 TTPA DYNC2H1 ARHGAP35 ZNF655 CHMP3 HAUS6 CCNA1 DIMT1 TMEM45A PRPF38B
ZEB1 PIK3C2A NLGN1 MBIP MEP1A ZDBF2 RWDD2A PCNX4 GDF6 UBE2D1 DARS1 KLHL5 RFX3 POLR3B ITGA2 TOX4 NHLRC3 RPRD1A SLC2A9 OCIAD1 CCDC169-SOHLH2 PDE8A SLC22A23 B2M ANGPTL1
ADAMTS9 RBFOX1 MESD RBM17 CLEC12B RPS6KB1 C11orf16 BLOC1S6 BAIAP2L1 ANKIB1 MEGF11 FABP2 ZNF554 SUMO1 FHL5 BAGE2 CYP2C8 PPBP FPGT-TNNI3K BAGE3 NECAB1 LMO7 TRPA1 ZNF439 SLC26A5
HECTD2 DDX60L AGL PAK3 LYRM7 IDO2 ADGRG4 OGFRL1 CGRRF1 PGM3 CHSY3 MAMDC2 TRIM4 PHLDA2 RPAP2 LYPD1 BCL2L15 PGR TTC38 LYPD6 ZNF782 AUH SLC30A10 ZFP69 SLC18A2
KRTAP5-2 CDPF1 MCM8 KRT10 TNKS2 ELAPOR2 NCEH1 GTF3C4 CCDC89 PTGR3 SRP14 DNM1L SIMC1 DMRTA1 PSMC2 PLET1 HMGCS2 BRWD1 SCARA3 DNAI2 KIF4A LIPC CEP76 ZCCHC9 FBXL3
KRTAP5-11 SNX16 CTBS ADK HDAC9 EIF2AK2 RMDN2 RPP30 ZNF518A NUDT12 AIMP1 NTS ZNF555 NPY5R TMEM165 MGAT4A CNOT10 INSYN2A DCK IGSF10 LRRC66 ERLIN2 ZNF277 TBC1D30 GDAP2
SETD3 CAP2 COX18 ATG4C MPL LUZP4 HMX1 ADH4 BEAN1 RALGPS2 SCPEP1 SLK DISC1 TC2N ABHD17B ARL14EP VPS13A TBK1 MTARC2 LRRC40 ZNF585B NIT1 ZFP2 CRIPAK OGT
TUBB2B CNTN5 ATF7IP2 PLEKHA6 GPM6B DHFR2 ACP1 TMCO4 HUS1 PRDM4 MPIG6B PTHLH VCX3B RHD DRAM1 GUCY2C SGPP1 ACTBL2 LIMA1 ZNF354A SLC25A21 CASP7 NDUFAF6 SLC44A1 KRTAP4-2
CRIPT RHOH COQ2 RCHY1 KATNAL1 DAPP1 LONRF1 TXNDC9 LGR4 DHX33 ENOPH1 CYP20A1 MED23 LACTB2 PLS1 ZNF441 KRTAP13-2 SCGB3A2 NHLRC1 GSTCD ACTR3 ADAM9 REPIN1 PTPN22 B3GNT5
SETX SLC18B1 FKBP5 ZNF143 SPEF2 SERBP1 SYNPO2 USP10 EML1 C12orf76 PLAC8 ZFP90 POTEA KIAA0825 MFN1 GABRP PLA2G2F ZNF37A UBE2J1 ASAH2 PHIP TWF1 ETFBKMT CRY1 STOX1
ATP6AP2 ZBED11 SPCS3 GOLPH3L DYNLT5 CA8 SLC25A4 SRRM1 HNRNPDL NRG1 USP25 LIN54 TSHZ3 EIF4B VCX PCMTD1 ITIH6 NOAZFP SUGCT ZNF793 SAXO6 PRKAA1 SVOPL SLC26A10P ITGAV
GSTA4 ZNF230 ZNF552 GSDME ZFP42 ACER2 ZNF182 TLK1 PGM2 C18orf54 SLC9A4 MBLAC2 RAB18 PHKA1 UHRF1 VEZT ANKRD27 BOLL RSL1D1 VCX2 SPTLC3 CALCRL CSNK1G3 CFL2 SECISBP2
SLC16A9 IGFBPL1 MRPL15 SHLD2 BRDT MRPL35 CDC14A VCX3A LEO1 TUBAL3 TMLHE C9orf78 BAG5 CDC7 MEGF10 CLHC1 SEC11C USP38 COL11A1 KIAA0930 TMPRSS11A CNR1 SELE CGA DUS4L
SEC24B IL33R NANOG TATDN3 EPHA3 ATP5MC3 MAPK1IP1L PEX13 PYROXD1 SAMD3 RFC1 RNF26 HOXD8 POLK CLDN8 SMYD1 PLAU PPP1CC SYNC SLC38A1 ZNF571 VSNL1 KLK6
